# DNA repair complex (GO:1990391)

Organism: Mus musculus
Source: miEAA, GO Annotations indirect mature

microRNAs (37):
mmu-miR-1907, mmu-miR-466f-3p, mmu-miR-542-3p, mmu-miR-5119, mmu-miR-5101, mmu-miR-704, mmu-miR-425-5p, mmu-miR-1192, mmu-miR-16-5p, mmu-miR-297a-5p, mmu-miR-124-3p, mmu-miR-5125, mmu-miR-717, mmu-miR-467f, mmu-miR-1264-3p, mmu-miR-15b-5p, mmu-miR-3110-5p, mmu-miR-3100-3p, mmu-miR-466q, mmu-miR-503-5p, mmu-miR-466f-5p, mmu-miR-3470b, mmu-miR-342-3p, mmu-miR-223-3p, mmu-miR-672-3p,
mmu-miR-322-5p, mmu-miR-495-3p, mmu-miR-493-3p, mmu-miR-3087-3p, mmu-miR-34a-5p, mmu-miR-3071-5p, mmu-miR-669c-3p, mmu-miR-15a-5p, mmu-miR-377-3p, mmu-miR-195a-5p, mmu-miR-497a-5p, mmu-miR-3473c
